Transcription factor: ZNF417 (zinc finger protein 417)
Species: Homo sapiens
Database: ChEA3 tissue library, fibroblast
Content: genes co-expressed with the factor in samples of this tissue

Co-expressed genes (300):
ZNF587 AGO3 SMG1P1 FAM106A IRGQ POMK PPP1R15B DCAF16 BRWD1 ATM ZNF814 DST ZBTB37 HELZ ZNF844 HAPSTR1 RGPD5 ZNF841 UBN2 ZNF789 ZNF260 ZNF543 ZNF850 TOR1AIP2 ZNF264
PCDHA9 PPP6R3 ZNF451 EFCAB3 ZNF460 MED13 SMAD2 PHC3 SMG1 SACK1F LRIG2 AP000769.1 RP1-217P22.2 RBM39 SMG1P3 ZFX BIRC6 KCNB1 TIAM2 ZNF141 ZNF639 CHRNA7 SETX RANBP2 TIGD1
ATAD2B PCDHGA8 MGA RTL1 FRRS1L EEF1A1P25 ATP6V0A2 ANKLE1 ZNF562 IKZF3 NLRP12 CEACAM22P ZNF681 ZNF121 EPPIN ALMS1 SERPINA10 EPB41L4A ZNF621 PRSS40A ZNF776 MTO1 PLA2G4E GAPVD1 ZNF329
ETF1P3 SFTPB MBD5 CYP2A13 RP11-431K24.2 KRTAP15-1 FOXN2 NIBAN3 AC073333.1 ATG14 ZNF780B ZNF677 MGAT4A CPLANE1 LILRA2 RP11-307A17.2 ZNF714 DPYSL2 H2BP1 ZNF670-ZNF695 MC2R TAOK1 NUFIP2 PXT1 ATP6V0D2
UBR2 LINC03042 CTB-134H23.3 IL6STP1 RLIM MAST1 SLC60A2 ZNF675 CCDC30 ZSCAN2 C2orf81 NUP155 FNIP1 GPATCH2L HERC2P9 PRB1 ATCAY ACACB GNE CATSPERB PCDH11X GYG2P1 ETF1P2 TASL CEP192
ZDHHC8BP PDE6A PHF3 CFAP69 CTC-281F24.3 ATRX RP11-809N15.3 PRR23C TMPRSS2 MYO1H PARGP1 SAR1B SREK1 ANGEL2 ZNF737 LIN7C BDP1 ANKRD33 PTPN7 PRR3 LCOR EIF2S3 MYLK3 PADI4 CEP97
ZNF813 TSSC2 CHD2 CFAP97D1 ATP8B5P ZC3H11A KMT2C PCDHB11 DGKB TBL1XR1 MLLT10 DNAAF1 CSNK1A1 HELB EYS DDX6 TCF23 CCDC158 CHRM5 ZNF445 USP22 TERB1 FRG1HP SHPRH AURKAP1
SYNE4 FBXW7 CCDC122 RNMT ZDBF2 SCAI FAM227A KDM5A INTU C4BPB ZBED6 WHAMM ZNF665 DCX KANSL1L PLEKHD1 ITCH SGSM1 ZNF566 SBNO1 CEP350 FAM221A ZNF280D FBXL20 C6orf163
ACOT11 ANKRD28 RSBN1L AFG2A RP11-619A10.1 ZNF750 ELF2 SMCHD1 ARHGAP5 SFT2D2 RP11-153M7.3 RP5-1000K24.2 PRRG4 SRGAP3 GMFG MDS2 C2CD4A MUC15 SIDT1 OTUD6A N4BP2L2 RIF1 TMEM105 SLMAP WDR17
BOD1L1 ZNF169 ERVW-1 NOL9 AC007041.2 RNF169 ZNF808 PYGM NOPCHAP1 FRYL TNFSF14 ZNF486 SPN DUOX1 NBPF20 RP11-454F8.2 RP11-570P14.1 CRCP ERBIN RSRP1 COX18 UNGP1 GALR1 KLC3 VDAC1P11
PLCG2 AKAP9 ZFAND4 TAC4 DDX50P1 TUT4 DRAXIN RP11-378G13.2 RICTOR RBM15 NAIP LTN1 DENND4C STRN3 KCNJ14 LINC02210 POU2AF1 AGXT GNAL ZNF283 SLF2 ACSM2A ZMYM4 ZNF805 PLA2G2D
ZNF345 SP4 ZFP14 PCNX4 LINC00680 CIMIP5 NSD1 PTPN4 PCDH11Y MTX3 PTEN USP37 AC004813.1 WDR93 ELMO1 LDHAL6CP WDR73 SKIC3 ZNF43 DMC1 DYRK1A SLC15A2 VPS13C SEC14L4 LILRB1
